mmu-miR-6972-5p
Mus musculus, DIANA-TarBase v9

Targets supported by HITS-CLIP (3):
Itsn2, Prkar1a, Srsf2
